# NPHP complex

Organism: Homo sapiens
Source: Enrichr library Jensen COMPARTMENTS
Set type: proteins located in a subcellular compartment
Resource: http://compartments.jensenlab.org/

Genes (84):
- NEK9 (NIMA related kinase 9)
- INVS (inversin)
- IFT46 (intraflagellar transport 46)
- NEK8 (NIMA related kinase 8)
- TMEM80 (transmembrane protein 80)
- RPGRIP1 (RPGR interacting protein 1)
- PDE6D (phosphodiesterase 6D)
- RPGRIP1L (RPGRIP1 like)
- CC2D2B (coiled-coil and C2 domain containing 2B)
- BBS5 (Bardet-Biedl syndrome 5)
- B9D2 (B9 domain containing 2)
- RPGR (retinitis pigmentosa GTPase regulator)
- EVC (EvC ciliary complex subunit 1)
- BBS2 (Bardet-Biedl syndrome 2)
- TMEM216 (transmembrane protein 216)
- PKHD1 (PKHD1 ciliary IPT domain containing fibrocystin/polyductin)
- TMEM67 (transmembrane protein 67)
- NEDD9 (neural precursor cell expressed, developmentally down-regulated 9)
- CDKL2 (cyclin dependent kinase like 2)
- DRC7 (dynein regulatory complex subunit 7)
- RCC1 (regulator of chromosome condensation 1)
- TMEM138 (transmembrane protein 138)
- ARL13B (ARF like GTPase 13B)
- ANP32A (acidic nuclear phosphoprotein 32 family member A)
- OFD1 (OFD1 centriole and centriolar satellite protein)
- IZUMO1 (izumo sperm-oocyte fusion 1)
- MALL (mal, T cell differentiation protein like)
- ANKS6 (ankyrin repeat and sterile alpha motif domain containing 6)
- CEP290 (centrosomal protein 290)
- GLI1 (GLI family zinc finger 1)
- SLC22A4 (solute carrier family 22 member 4)
- ALMS1 (ALMS1 centrosome and basal body associated protein)
- TMEM17 (transmembrane protein 17)
- TINAG (tubulointerstitial nephritis antigen)
- AFF4 (ALF transcription elongation factor 4)
- BBS1 (Bardet-Biedl syndrome 1)
- TTC21B (tetratricopeptide repeat domain 21B)
- UMOD (uromodulin)
- APPL1 (adaptor protein, phosphotyrosine interacting with PH domain and leucine zipper 1)
- NOL3 (nucleolar protein 3)
- TCTN2 (tectonic family member 2)
- GLIS2 (GLIS family zinc finger 2)
- IQCB1 (IQ motif containing B1)
- CEP76 (centrosomal protein 76)
- HIF1AN (hypoxia inducible factor 1 subunit alpha inhibitor)
- TMEM218 (transmembrane protein 218)
- AHI1 (Abelson helper integration site 1)
- NPHP1 (nephrocystin 1)
- DVL1 (dishevelled segment polarity protein 1)
- TMEM231 (transmembrane protein 231)
- GLIS3 (GLIS family zinc finger 3)
- CDKL1 (cyclin dependent kinase like 1)
- SLC41A1 (solute carrier family 41 member 1)
- CDKL3 (cyclin dependent kinase like 3)
- ZNF423 (zinc finger protein 423)
- WDR19 (WD repeat domain 19)
- C2CD3 (C2 domain containing 3 centriole elongation regulator)
- ARL13A (ARF like GTPase 13A)
- TRIM32 (tripartite motif containing 32)
- TCTN1 (tectonic family member 1)
- NPHP3 (nephrocystin 3)
- NXPH4 (neurexophilin 4)
- CCDC28B (coiled-coil domain containing 28B)
- KIF17 (kinesin family member 17)
- SDCCAG8 (SHH signaling and ciliogenesis regulator SDCCAG8)
- CYS1 (cystin 1)
- IFT74 (intraflagellar transport 74)
- CEP164 (centrosomal protein 164)
- DCDC2 (doublecortin domain containing 2)
- XPNPEP3 (X-prolyl aminopeptidase 3)
- CEP83 (centrosomal protein 83)
- CNTLN (centlein)
- CC2D2A (coiled-coil and C2 domain containing 2A)
- CLDN16 (claudin 16)
- ARL3 (ARF like GTPase 3)
- NODAL (nodal growth differentiation factor)
- PRICKLE2 (prickle planar cell polarity protein 2)
- CEP131 (centrosomal protein 131)
- NPHP4 (nephrocystin 4)
- MKS1 (MKS transition zone complex subunit 1)
- ATXN10 (ataxin 10)
- B9D1 (B9 domain containing 1)
- SAV1 (salvador family WW domain containing protein 1)
- ARL2 (ARF like GTPase 2)
